# oocyte dorsal/ventral axis specification

Organism: Drosophila melanogaster
Source: Gene Ontology annotations
Aspect: biological process
Evidence codes: IEP expression pattern; IGI genetic interaction; IMP mutant phenotype; TAS traceable author statement

The establishment, maintenance and elaboration of the dorsal/ventral axis of the oocyte. An example of this is found in Drosophila melanogaster.

Genes annotated directly (19):
- CkIIalpha (casein kinase IIalpha): involved in, IGI with orb PMID:21949709; IMP PMID:21949709
- CkIIbeta (Casein kinase II beta subunit): involved in, IGI with orb PMID:21949709; IMP PMID:21949709
- cnc (cap-n-collar): involved in, IMP PMID:11518508
- cni (cornichon): involved in, IMP PMID:7540118
- CSN5 (COP9 signalosome subunit 5): involved in, IMP PMID:12397113
- enc (encore): involved in, TAS PMID:11044391
- Fmr1 (Fragile X messenger ribonucleoprotein 1): involved in, IGI with orb PMID:15737929
- grk (gurken): involved in, TAS PMID:10878576; TAS PMID:12441250; IMP PMID:15829517
- Khc (Kinesin heavy chain): involved in, IMP PMID:12225672
- krimp (krimper): involved in, IMP PMID:17428915
- loco (locomotion defects): involved in, IMP PMID:11731228
- milt (milton): involved in, IMP PMID:16717129
- mir-184 (mir-184 stem loop): involved in, IMP PMID:19619497
- orb (oo18 RNA-binding protein): involved in, IMP PMID:15737929; IMP PMID:7926753
- sktl (skittles): involved in, IMP PMID:18948416
- sll (slalom): involved in, IMP PMID:12853478
- spz (spatzle): involved in, IEP PMID:8124709
- Syp (Syncrip): involved in, IMP PMID:23213441
- tsu (tsunagi): involved in, IMP PMID:11691839

Further genes annotated to more specific terms (19):
- asun (asunder)
- bai (baiser)
- BicD (Bicaudal D)
- cic (capicua)
- Dhc64C (Dynein heavy chain 64C)
- dpp (decapentaplegic)
- ea (easter)
- egl (egalitarian)
- flw (flapwing)
- gammaTub37C (gamma-Tubulin at 37C)
- glo (glorund)
- jvl (javelin-like)
- Lis-1 (Lissencephaly-1)
- mael (maelstrom)
- sel (seele)
- sog (short gastrulation)
- tld (tolloid)
- wbl (windbeutel)
- wek (weckle)

Identifier: GO:0007310
Synonyms: oocyte dorsal-ventral axis specification; oocyte dorsoventral axis specification
Parent terms: is a oocyte axis specification; is a dorsal/ventral axis specification
Child terms with annotated genes: maternal specification of dorsal/ventral axis, oocyte, germ-line encoded (5); maternal specification of dorsal/ventral axis, oocyte, soma encoded (5); oocyte nucleus localization involved in oocyte dorsal/ventral axis specification (11)
